Organism: Mus musculus (genes given as human orthologs)
Source: Harmonizome dataset MPO Gene-Phenotype Associations
Set type: phenotype
Association: gene-phenotype associations from phenotyping studies of knockout mice
Measurement: association by various assays depending on phenotype

Genes (17):
BMP8B CIRBP CIT DAZAP1 ETV5 FSHR GAL3ST1 KIT NR1H2 NXF2 PATZ1 RANBP9 TAF4B TSC22D3 VRK1 ZBTB16 ZGLP1

Set: abnormal spermatogonia proliferation
anomaly in the proliferation of the spermatogonial stem cells either due to abnormal mitosis or apoptosis (Mammalian Phenotype Ontology, MP_0002685)
Link: http://www.informatics.jax.org/searches/Phat.cgi?id=MP:0002685
